# RNA processing (GO:0006396)

Organism: Saccharomyces cerevisiae
Source: YeastEnrichr library GO Biological Process 2018
Set type: genes annotated to a Gene Ontology biological process

Genes (28):
- RPM2 (ribonuclease P)
- SLU7 (mRNA splicing protein SLU7)
- AI1 (intron-encoded reverse transcriptase aI1)
- SEN2 (tRNA splicing endonuclease subunit SEN2)
- SEN15 (Sen15p)
- MRS3 (Fe(2+) transporter)
- MRS1 (Mrs1p)
- BUD31 (U2 snRNP complex subunit BUD31)
- SNM1 (Snm1p)
- MRPL3 (mitochondrial 54S ribosomal protein mL44 MRPL3)
- UBP8 (ubiquitin-specific protease UBP8)
- RNA14 (cleavage polyadenylation factor subunit RNA14)
- BI2 (cytochrome b mRNA maturase bI2)
- CLP1 (cleavage polyadenylation factor subunit CLP1)
- QRI5 (mitochondrial 37S ribosomal protein mS38 QRI5)
- SPT4 (transcription elongation factor SPT4)
- CCM1 (Ccm1p)
- AI4 (intron-encoded DNA endonuclease aI4)
- RNT1 (ribonuclease III)
- MTF2 (Mtf2p)
- SEN54 (tRNA splicing endonuclease subunit SEN54)
- SPT5 (transcription elongation factor SPT5)
- MSS116 (ATP-dependent RNA helicase)
- LSM7 (Sm-like protein LSM7)
- YSH1 (cleavage polyadenylation factor subunit YSH1)
- CBT1 (Cbt1p)
- SEN34 (tRNA splicing endonuclease subunit SEN34)
- SMX2 (mRNA splicing protein SMX2)
